GO term: nitric oxide dioxygenase [NAD(P)H] activity
Species: Saccharomyces cerevisiae S288C
Database: Gene Ontology annotations
Description: Catalysis of the reaction: 2 NO + 2 O2 + NAD(P)H + H+ = 2 nitrate + NAD(P)+.
Identifier: GO:0008941
Parent terms: is a oxidoreductase activity, acting on paired donors, with incorporation or reduction of molecular oxygen, NAD(P)H as one donor, and incorporation of two atoms of oxygen into one donor
Aspect: molecular function
Evidence codes: IBA biological aspect of ancestor; IEA electronic annotation

Genes annotated directly (2):
- YHB1 (flavohemoglobin): enables, IEA; IBA
- YNL234W (uncharacterized protein): enables, IBA
